Organism: Homo sapiens
Source: MSigDB 2026.2.Hs, GO biological process

Members (12):
CITED1, ITGA2, FOS, PHEX, GNAS, SP7, FGF23, KAT2B, SLC34A1, MEF2C, PTH, SOST

Gene list: GOBP_RESPONSE_TO_PARATHYROID_HORMONE
response to parathyroid hormone
Exact source: GO:0071107
